ribosomal subunit
Danio rerio, Gene Ontology annotations

Either of the two subunits of a ribosome: the ribosomal large subunit or the ribosomal small subunit.

Identifier: GO:0044391
Parent terms: is a ribonucleoprotein complex; part of ribosome
Child terms with annotated genes: large ribosomal subunit (37); small ribosomal subunit (21)
Aspect: cellular component
Evidence codes: IEA electronic annotation

Genes annotated directly (1):
- mrpl23 (mitochondrial ribosomal protein L23): part of, IEA

Further genes annotated to more specific terms (57):
- mrpl14 (mitochondrial ribosomal protein L14)
- rpl24 (ribosomal protein L24)
- rps28 (ribosomal protein S28)
- rpl19 (ribosomal protein L19)
- mrpl34 (mitochondrial ribosomal protein L34)
- rpl27 (ribosomal protein L27)
- mrps12 (mitochondrial ribosomal protein S12)
- mrpl51 (mitochondrial ribosomal protein L51)
- mrpl32 (mitochondrial ribosomal protein L32)
- mrpl2 (mitochondrial ribosomal protein L2)
- rps25 (ribosomal protein S25)
- rps7 (ribosomal protein S7)
- mrpl52 (mitochondrial ribosomal protein L52)
- rps4x (ribosomal protein S4 X-linked)
- mrpl3 (mitochondrial ribosomal protein L3)
- mrps10 (mitochondrial ribosomal protein S10)
- mrps26 (mitochondrial ribosomal protein S26)
- mrpl42 (mitochondrial ribosomal protein L42)
- mrpl49 (mitochondrial ribosomal protein L49)
- rpl36 (ribosomal protein L36)
- mrps7 (mitochondrial ribosomal protein S7)
- mrpl44 (mitochondrial ribosomal protein L44)
- mrps15 (mitochondrial ribosomal protein S15)
- mrpl4 (mitochondrial ribosomal protein L4)
- rpl8 (ribosomal protein L8)
- rplp0 (ribosomal protein, large, P0)
- mrpl36 (mitochondrial ribosomal protein L36)
- mrpl54 (mitochondrial ribosomal protein L54)
- rpsa (ribosomal protein SA)
- rpl10 (ribosomal protein L10)
- mrps34 (mitochondrial ribosomal protein S34)
- mrpl47 (mitochondrial ribosomal protein L47)
- rpl10a (ribosomal protein L10a)
- rps8a (ribosomal protein S8a)
- rpl36a (ribosomal protein L36A)
- mrpl41 (mitochondrial ribosomal protein L41)
- rpl18a (ribosomal protein L18a)
- mrpl12 (mitochondrial ribosomal protein L12)
- rps3a (ribosomal protein S3A)
- faub (FAU ubiquitin like and ribosomal protein S30 fusion b)
- mrps18a (mitochondrial ribosomal protein S18A)
- mrpl10 (mitochondrial ribosomal protein L10)
- rps18 (ribosomal protein S18)
- rpl34 (ribosomal protein L34)
- rpl35 (ribosomal protein L35)
- mrpl55 (mitochondrial ribosomal protein L55)
- rps21 (ribosomal protein S21)
- mrps31 (mitochondrial ribosomal protein S31)
- mrpl1 (mitochondrial ribosomal protein L1)
- rpl23 (ribosomal protein L23)
- mrps35 (mitochondrial ribosomal protein S35)
- rps15a (ribosomal protein S15a)
- mrpl15 (mitochondrial ribosomal protein L15)
- mrpl16 (mitochondrial ribosomal protein L16)
- rpl13 (ribosomal protein L13)
- mrps24 (mitochondrial ribosomal protein S24)
- mrpl24 (mitochondrial ribosomal protein L24)
